GO term: sphingoid biosynthetic process
Species: Rattus norvegicus
Database: Gene Ontology annotations
Description: The chemical reactions and pathways resulting in the formation of sphingoids, any of a class of compounds comprising sphinganine and its homologues and stereoisomers, and derivatives of these compounds.
Identifier: GO:0046520
Synonyms: sphingoid anabolism; sphingoid biosynthesis; sphingoid formation; sphingoid synthesis
Parent terms: is a sphingolipid biosynthetic process; is a sphingoid metabolic process
Child terms with annotated genes: sphinganine biosynthetic process (2); sphingosine biosynthetic process (13); phytosphingosine biosynthetic process (1)
Aspect: biological process
Evidence codes: ISO sequence orthology

Genes annotated directly (1):
- Sptlc3 (serine palmitoyltransferase, long chain base subunit 3): acts upstream of or within, ISO

Further genes annotated to more specific terms (12):
- Abca2 (ATP binding cassette subfamily A member 2)
- Acer1 (alkaline ceramidase 1)
- Acer2 (alkaline ceramidase 2)
- Acer3 (alkaline ceramidase 3)
- Asah1 (N-acylsphingosine amidohydrolase 1)
- Asah2 (N-acylsphingosine amidohydrolase 2)
- Gba1 (glucosylceramidase beta 1)
- Sphk1 (sphingosine kinase 1)
- Sphk2 (sphingosine kinase 2)
- Sptlc1 (serine palmitoyltransferase, long chain base subunit 1)
- Sptlc2 (serine palmitoyltransferase, long chain base subunit 2)
- Sptssa (serine palmitoyltransferase, small subunit A)
